# mitotic spindle assembly checkpoint signaling

Organism: Candidozyma auris
Source: Gene Ontology annotations
Aspect: biological process
Evidence codes: IEA electronic annotation

A mitotic cell cycle checkpoint that delays mitotic sister chromatid separation and consequently the mitotic metaphase/anaphase transition until the spindle is correctly assembled and chromosomes are attached to the spindle. Spindle assembly checkpoint signaling begins with the activated Mph family kinase, and results in the inhibition of the Anaphase Promoting Complex and its activator Sleepy/Cdc20 by the mitotic checkpoint complex (MCC).

Genes annotated directly (3):
- B9J08_000404: acts upstream of or within, IEA
- B9J08_001348: acts upstream of or within, IEA
- CJI97_002048: acts upstream of or within, IEA

Identifier: GO:0007094
Synonyms: mitotic cell cycle spindle assembly checkpoint; mitotic checkpoint; mitotic spindle assembly checkpoint; mitotic spindle assembly checkpoint signalling; signal transduction involved in mitotic cell cycle spindle assembly checkpoint; signal transduction involved in mitotic spindle assembly checkpoint
Parent terms: is a negative regulation of mitotic metaphase/anaphase transition; is a spindle assembly checkpoint signaling; is a mitotic spindle checkpoint signaling
